Set: GOBP_CELL_SURFACE_RECEPTOR_SIGNALING_PATHWAY_VIA_JAK_STAT
Species: Homo sapiens
Database: MSigDB 2026.2.Hs, GO biological process
Description: cell surface receptor signaling pathway via JAK-STAT
Exact source: GO:0007259

Members (146):
ADIPOR1, ARL2BP, BCL3, CALM1, CAMK2A, CAV1, CCL2, CCR2, CD40, CISH, CLCF1, CNOT7, CNTF, CPAP, CRLF3, CSF1R, CSF2, CSF2RA, CSF2RB, CSH1, CSH2, CSHL1, CTF1, CTR9, CYP1B1,
DOT1L, EBI3, EGF, EP300, EPHB2, ERBB4, ERCC6, F2, F2R, FER, FGFR3, FLT3, GADD45A, GBP7, GH1, GH2, GHR, HES1, HES5, HGS, HMGA2, IFNAR1, IFNAR2, IFNB1, IFNG,
IFNL1, IFNL2, IFNL3, IFNL4, IL10, IL10RA, IL10RB, IL12A, IL12B, IL12RB1, IL12RB2, IL13, IL13RA1, IL15, IL15RA, IL18, IL2, IL20, IL20RA, IL21, IL21R, IL23A, IL23R, IL26, IL27,
IL27RA, IL2RA, IL2RB, IL2RG, IL31RA, IL4, IL4R, IL5, IL5RA, IL6, IL6R, IL6ST, IL7, IL7R, JAK1, JAK2, JAK3, KIT, LEP, LEPROT, MIR146A, MIR221, MIR9-1, MST1, MST1L,
NF2, NMI, NOTCH1, OCIAD1, OCIAD2, OSM, PARP14, PARP9, PIAS1, PIAS2, PIAS3, PIAS4, PIBF1, PIGU, PKD1, PKD2, PRL, PRLR, PTK2B, PTK6, PTPN2, PTPRC, RAC1, SH2B3, SOCS1,
SOCS2, SOCS3, SOCS5, SOCS6, STAMBP, STAT1, STAT2, STAT3, STAT4, STAT5A, STAT5B, STAT6, TNF, TNFRSF18, TNFRSF1A, TNFSF18, TSLP, TYK2, USP1, VHL, WDR48
